Organism: Saccharomyces cerevisiae S288C
Source: Alliance of Genome Resources disease annotations
Evidence codes: IEA electronic annotation

Associated genes (1):
- ALG2 (GDP-Man:Man(1)GlcNAc(2)-PP-dolichol alpha-1,3-mannosyltransferase): implicated via orthology, IEA based on ALG2 (Hsa)

Disease: congenital myasthenic syndrome 14
A congenital myasthenic syndrome characterized by autosomal recessive inheritance of slowly progressive development of limb-girdle muscle weakness with onset in early childhood that has material basis in homozygous mutation in the ALG2 gene on chromosome 9q22.
Identifier: DOID:0110669
Synonyms: CMS14; CMSTA3; congenital myasthenic syndrome 14, with tubular aggregates; congenital myasthenic syndrome with tubular aggregates 3
Parent terms: is a autosomal recessive disease; is a congenital myasthenic syndrome
